Organism: Homo sapiens
Source: Gene Ontology annotations
Aspect: biological process
Evidence codes: IBA biological aspect of ancestor

Genes annotated directly (3):
- EXOSC7 (exosome component 7): involved in, IBA
- EXOSC8 (exosome component 8): involved in, IBA
- EXOSC9 (exosome component 9): involved in, IBA

GO term: U1 snRNA 3'-end processing
Any process involved in forming the mature 3' end of a U1 snRNA molecule.
Identifier: GO:0034473
Synonyms: U1 snRNA 3' end processing
Parent terms: is a snRNA 3'-end processing
